Phenotype: vegetative growth: absent (2-hydroxypropanoic acid)
Species: Saccharomyces cerevisiae S288C
Database: Saccharomyces Genome Database phenotype annotations
Parent terms: is a vegetative growth: absent

Genes whose perturbation gives this phenotype (1):
- CPR1 (peptidylprolyl isomerase CPR1): null, classical genetics PMID:17116574
